Set: bone cancer
Species: Homo sapiens
Database: Harmonizome dataset DISEASES Experimental Gene-Disease Association Evidence Scores
Description: A connective tissue cancer that is located_in bone and is characterized by uncontrolled cellular proliferation that destroys normal bone tissue. (Human Disease Ontology, DOID_184)
Set type: disease
Association: gene-disease associations by integrating evidence from experimental studies
Measurement: genetic association by data aggregation from genome-wide association and other genetic association studies

Genes (8):
- TARDBP (TAR DNA binding protein)
- EGR2 (early growth response 2)
- SRP14 (signal recognition particle 14)
- GRM4 (glutamate metabotropic receptor 4)
- ADAMTS6 (ADAM metallopeptidase with thrombospondin type 1 motif 6)
- ADAMTS17 (ADAM metallopeptidase with thrombospondin type 1 motif 17)
- TASOR2 (transcription activation suppressor family member 2)
- DLEU1 (deleted in lymphocytic leukemia 1)
